PMC7958140-13073 2021 859 MOESM16 ESM.xlsx-Two fold-Phospho Down 2 Fold At 48Hpi
Homo sapiens, Enrichr library Rummagene signatures

Study: PMC7958140
Set type: gene sets mined from supplementary tables of open-access papers
Resource: https://rummagene.com/

Labelled down (14):
CLIP1, OTUD7B, SLC2A13, EIF3C, ST13, GEMIN5, ST13P5, EIF3CL, ST13P4, EIF5B, TRAPPC12, MAP1B, HSPA5, ATP2B1
